GO term: autophagosome-lysosome fusion
Species: Sus scrofa
Database: Gene Ontology annotations
Description: The process in which autophagosomes, double-membraned vesicles containing cytoplasmic material, fuse with a vacuole (yeast) or lysosome (e.g. mammals and insects). In the case of yeast, inner membrane-bounded structures (autophagic bodies) appear in the vacuole. Fusion provides an acidic environment and digestive function to the interior of the autophagosome.
Identifier: GO:0061909
Synonyms: autophagosome-vacuole fusion
Parent terms: is a vesicle fusion; part of macroautophagy
Aspect: biological process
Evidence codes: IBA biological aspect of ancestor; IEA electronic annotation; ISS sequence or structural similarity

Genes annotated directly (5):
- RUBCNL (rubicon like autophagy enhancer): involved in, IBA; IEA
- YKT6 (YKT6 v-SNARE homolog): involved in, IBA
- EPG5 (ectopic P-granules 5 autophagy tethering factor): involved in, IBA
- ATP13A2 (ATPase cation transporting 13A2): involved in, IBA; IEA
- PIP4K2A (phosphatidylinositol-5-phosphate 4-kinase type 2 alpha): involved in, IEA; ISS

Genes annotated directly: involved in, IEA (7):
VPS16 CLN3 PLEKHM1 RAB39A STX17 VPS18 PIP4K2B
